phosphatidylinositol metabolic process
Homo sapiens, Harmonizome dataset GO Biological Process Annotations 2023

The chemical reactions and pathways involving phosphatidylinositol, any glycophospholipid in which a sn-glycerol 3-phosphate residue is esterified to the 1-hydroxyl group of 1D-myo-inositol. (Gene Ontology, GO_0046488)

Link: http://amigo.geneontology.org/amigo/term/GO_0046488
Set type: biological process
Association: gene-biological process associations from curated gene annotations
Measurement: association by literature curation

Genes (64):
- AGPAT5 (1-acylglycerol-3-phosphate O-acyltransferase 5)
- BMX (BMX non-receptor tyrosine kinase)
- CDIPT (CDP-diacylglycerol--inositol 3-phosphatidyltransferase)
- CDS1 (CDP-diacylglycerol synthase 1)
- CSF1R (colony stimulating factor 1 receptor)
- FGF2 (fibroblast growth factor 2)
- FIG4 (FIG4 phosphoinositide 5-phosphatase)
- IMPA1 (inositol monophosphatase 1)
- INPP4A (inositol polyphosphate-4-phosphatase type I A)
- INPP4B (inositol polyphosphate-4-phosphatase type II B)
- INPP5B (inositol polyphosphate-5-phosphatase B)
- INPP5D (inositol polyphosphate-5-phosphatase D)
- INPP5J (inositol polyphosphate-5-phosphatase J)
- INPP5K (inositol polyphosphate-5-phosphatase K)
- INPPL1 (inositol polyphosphate phosphatase like 1)
- IP6K3 (inositol hexakisphosphate kinase 3)
- LCLAT1 (lysocardiolipin acyltransferase 1)
- LPGAT1 (lysophosphatidylglycerol acyltransferase 1)
- MBOAT7 (membrane bound acylglycerophosphatidylinositol O-acyltransferase MBOAT7)
- MTM1 (myotubularin 1)
- MTMR1 (myotubularin related protein 1)
- MTMR14 (myotubularin related protein 14)
- MTMR2 (myotubularin related protein 2)
- MTMR3 (myotubularin related protein 3)
- MTMR4 (myotubularin related protein 4)
- MTMR6 (myotubularin related protein 6)
- MTMR7 (myotubularin related protein 7)
- OCRL (OCRL inositol polyphosphate-5-phosphatase)
- PDGFRB (platelet derived growth factor receptor beta)
- PGAP1 (post-GPI attachment to proteins inositol deacylase 1)
- PGAP3 (post-GPI attachment to proteins phospholipase 3)
- PI4K2A (phosphatidylinositol 4-kinase type 2 alpha)
- PI4K2B (phosphatidylinositol 4-kinase type 2 beta)
- PI4KA (phosphatidylinositol 4-kinase alpha)
- PI4KB (phosphatidylinositol 4-kinase beta)
- PIGW (phosphatidylinositol glycan anchor biosynthesis class W)
- PIK3C2A (phosphatidylinositol-4-phosphate 3-kinase catalytic subunit type 2 alpha)
- PIKFYVE (phosphoinositide kinase, FYVE-type zinc finger containing)
- PIP4P1 (phosphatidylinositol-4,5-bisphosphate 4-phosphatase 1)
- PIP4P2 (phosphatidylinositol-4,5-bisphosphate 4-phosphatase 2)
- PIP5K1A (phosphatidylinositol-4-phosphate 5-kinase type 1 alpha)
- PIP5K1B (phosphatidylinositol-4-phosphate 5-kinase type 1 beta)
- PIP5K1C (phosphatidylinositol-4-phosphate 5-kinase type 1 gamma)
- PITPNM1 (phosphatidylinositol transfer protein membrane associated 1)
- PITPNM2 (phosphatidylinositol transfer protein membrane associated 2)
- PITPNM3 (PITPNM family member 3)
- PLA2G3 (phospholipase A2 group III)
- PLA2G4D (phospholipase A2 group IVD)
- PLA2G4E (phospholipase A2 group IVE)
- PLCB1 (phospholipase C beta 1)
- PLCB2 (phospholipase C beta 2)
- PLCB3 (phospholipase C beta 3)
- PLCD1 (phospholipase C delta 1)
- PLCG1 (phospholipase C gamma 1)
- PLCG2 (phospholipase C gamma 2)
- PLEK (pleckstrin)
- PMPCA (peptidase, mitochondrial processing subunit alpha)
- PTEN (phosphatase and tensin homolog)
- SACM1L (SAC1 like phosphatidylinositide phosphatase)
- SLC27A1 (solute carrier family 27 member 1)
- SYNJ1 (synaptojanin 1)
- SYNJ2 (synaptojanin 2)
- TPTE2 (transmembrane phosphoinositide 3-phosphatase and tensin homolog 2)
- VAC14 (VAC14 component of PIKFYVE complex)
